Noonan syndrome 10
Homo sapiens, Alliance of Genome Resources disease annotations

A Noonan syndrome that has material basis in heterozygous mutation in the LZTR1 gene on chromosome 22q11.

Identifier: DOID:0060588
Synonyms: AUTOSOMAL RECESSIVE NOONAN-LIKE SYNDROME DUE TO COMPOUND HETEROZYGOUS VARIANTS IN LZTR1; NS10
Parent terms: is a autosomal dominant disease; is a Noonan syndrome
Evidence codes: IAGP association of genotype and phenotype; IEA electronic annotation

Associated genes (1):
- LZTR1 (leucine zipper like post translational regulator 1): implicated via orthology, IEA based on Lztr1 (Mmu) | implicated, IAGP
